USP12P1
Homo sapiens, miEAA, miRTarBase mature

microRNAs (10):
hsa-miR-1252-3p hsa-miR-1253 hsa-miR-1827 hsa-miR-1910-3p hsa-miR-3919 hsa-miR-5680 hsa-miR-593-3p hsa-miR-6511a-5p hsa-miR-6818-3p hsa-miR-6895-3p
